# GO0030321 transepithelial chloride transport

Organism: Mus musculus
Source: miEAA, miRWalk GO mature

microRNAs (3):
mmu-miR-136-5p, mmu-miR-15a-5p, mmu-miR-324-3p
